regulation of glomerular filtration
Gallus gallus, Gene Ontology annotations

Any process that modulates the frequency, rate or extent of glomerular filtration. Glomerular filtration is the process in which blood is filtered by the glomerulus into the renal tubule.

Identifier: GO:0003093
Parent terms: is a regulation of renal system process
Regulates: regulates glomerular filtration
Aspect: biological process
Evidence codes: IBA biological aspect of ancestor; IEA electronic annotation

Genes annotated directly (2):
- EMP2 (epithelial membrane protein 2): involved in, IEA
- PTPRO (protein tyrosine phosphatase, receptor type O): involved in, IBA; IEA
